microRNA set: regulation of glycolytic process by positive regulation of transcription from RNA polymerase II promoter
Species: Homo sapiens
Database: miEAA, miRPathDB GO Biological process mature

microRNAs (11):
- hsa-miR-10b-5p
- hsa-miR-1233-5p
- hsa-miR-19a-3p
- hsa-miR-19b-3p
- hsa-miR-34a-5p
- hsa-miR-4651
- hsa-miR-608
- hsa-miR-6731-5p
- hsa-miR-6756-5p
- hsa-miR-6766-5p
- hsa-miR-8085
